Organism: Homo sapiens
Source: ChEA3, GTEx co-expression library
Content: the 300 genes whose expression follows the factor's most closely across GTEx samples

Co-expressed genes (300):
PARP9, TRIM21, IRF1, DTX3L, RTP4, PSMB10, PSMB8-AS1, TAPBP, GSDMD, IRF9, CASP1, TCIRG1, ZNF787, PSMB8, HELZ2, CASP10, IFI35, LGALS9, CARD16, USF1, DDX60L, RNPEPL1, FBXO6, SECTM1, CYBA,
IL32, NMI, CYBC1, PARP12, MVP, FES, PSTPIP2, TRIM27, MOB3C, TOR4A, EDEM2, UNC93B1, MKNK1, CALHM6, TAP1, IL10RB, PRR13, NUDT22, TYMP, MSRB1, NADK, GBP5, CYB561D2, NUDT16L2P, MLKL,
MED11, CD1D, SCO2, CARINH, RPS6KA1, XKR8, SIGIRR, PSMB9, NLRC5, APOBR, IGFLR1, CASP5, AIF1, SLC9A8, CNPY3, HLA-F, SAMD9L, RIGI, SIRT6, PRELID1, ARAF, RIPK3, ARHGAP25, GIMAP2, TRIM25,
CARD8-AS1, GRAMD1A, HCLS1, BAK1, JAK3, CAMSAP2, PGAP6, MYD88, PTPN18, IRF7, PARVG, KCNE3, TIPE2, UNC13D, SWSAP1, RAB24, SP140L, SQOR, EPSTI1, HLA-C, RNF31, VASP, EFHD2, ATP2A3, GMFG,
BTN3A1, ZC2HC1A, PSME1, ARPC1B, IL18BP, TRABD, ZSCAN16, ZBP1, GIMAP4, ARHGAP4, TTC13, CTSS, IRF2, SP110, SPPL2A, RAB19, MED18, SIGLEC10, ABHD3, CCR5, RGS19, MFNG, TBXAS1, LTB, RNASET2,
PTPN6, RNF213, SIPA1, GMIP, SOWAHD, HLA-A, MXD3, SULT1B1, VAV1, LILRB2, CYTH4, PLEKHO2, BTN3A2, LRRC25, TMEM150B, CARD8, PGPEP1, NCF1B, FGD3, GAPT, WRAP73, CORO1A, PLCB2, TAPBPL, CASP4,
ARHGAP9, IGSF6, AGTRAP, CD33, NCLN, TBCC, GPSM3, TYROBP, FCGR1BP, SNX20, SLC12A9, P2RX4, MLX, ALOX5, CD300LF, NSUN5, PARP10, ADGRE5, TMEM60, CFP, NCF4, STXBP2, ICAM3, ISG20, UBE2L6,
HTATIP2, GSTK1, WARS1, RNF166, OASL, LST1, ZNF467, DYSF, IRAK4, LINC00528, ZNF524, MYO1F, WAS, HLA-B, BIN2, CASP8, HCK, FHOD1, KIAA2013, DOK3, B9D2, LILRA1, SIGLEC9, TEPSIN, ARHGDIB,
DPEP2, RASGRP4, FGD2, ARHGEF18, S1PR4, TOR3A, TAP2, GIMAP1, SIRPB2, SENCR, SHKBP1, THEMIS2, LINC02422, PPCDC, AIM2, CLN3, FCGR1A, PLAAT4, C16orf54, TBC1D10C, LIMD2, FRAT1, OTULINL, P2RY13, CSF2RB,
FERMT3, PTAFR, CCR1, HCG27, TMEM140, PELATON, STX3, MS4A6A, RAB27A, FRAT2, SASH3, GPR65, JAML, PSME2, SLC15A3, GRK6, NFAM1, LAMTOR2, GIPC2, BTN3A3, CKLF, ATP6V0B, CCR2, SCML4, GPR160,
CD53, MPEG1, MCTP2, IKZF1, APOBEC3A, ATG16L2, ARHGAP45, LINC01342, FLOT2, DOK1, RIN3, VIM-AS1, HSD17B11, GNG5, PSTPIP1, HACE1, USB1, PIK3CD, ARAP1, GBP1, ZDHHC12, SIGLEC7, NCF1C, ACSF3, STK16,
SELPLG, ADGRE2, AOAH, DHRS12, SYK, GFI1, LINC02285, FFAR2, RAB43, HLA-E, TYK2, SLC7A7, BRI3, NCF4-AS1, DHRSX, POLD4, COTL1, ARHGAP30, ITGAX, FUT4, LILRA2, APBA3, CEACAM4, C6orf47, PEAK3

Transcription factor: BATF2 (basic leucine zipper ATF-like transcription factor 2)
